Gene list: KIAA2026
Species: Homo sapiens
Database: Harmonizome dataset Pathway Commons Protein-Protein Interactions
Description: KIAA2026.  (NCBI Entrez Gene Database, 158358)
Link: http://www.ncbi.nlm.nih.gov/gene/158358
Set type: interacting protein
Association: protein-protein associations from low-throughput or high-throughput protein-protein interaction data
Measurement: association by data aggregation

Genes (316):
FANCM, ARID5B, SDF4, NPTX2, PKM, USP36, RALGAPA1, CKAP4, CEP170, POLG, NCOR1, FAM117B, ACACB, UBTD1, PLOD2, ERP44, SGO2, PFDN2, CDC42EP1, KLF10, ATP5PO, DPM1, SEC11C, ABCB1, MAP3K7,
SNX19, SUCLG2, ACTC1, ZNF703, PADI2, NAIP, KIF20B, USP10, CDV3, RBFA, CDC42, AP4B1, POP4, RPRD2, KIF12, SERPINH1, SAMD9L, MAGI1, ADAMTS20, TNPO1, PDS5B, FRMD6, CREB1, DUSP15, NFIL3,
ETV6, MFHAS1, CHAF1B, IGF2BP2, ATXN1, EXOSC1, BRWD1, PRKAR1B, TRABD2A, MRGBP, AHNAK2, ZBTB18, ATP6V1D, BAHCC1, AIFM2, INSM1, PREX2, ARFGAP1, CACNA1G, ZNF586, PSMC1, ELFN1, HSD17B4, SNRPD2, H1-1,
LIMS1, MCM4, ZFHX3, CCM2L, DENND3, BUB1, PLEKHH1, PRR11, GABRR1, GFPT1, DDX51, DACT1, XKRX, MAP1A, GPR158, CBFB, PTBP1, CTBP1, KCNG3, PSMA3, PDLIM4, HCFC2, HADHB, SQOR, RAB11FIP5,
SIPA1L3, IMMT, RPS2, RAD50, ARID4B, ZC3H7B, CAVIN3, CNOT4, PCBP2, DNAJB12, EHHADH, EP400, MCTP2, IL16, ZNF106, KMT2A, FOXC2, POLR3A, TBL2, MAGEB10, MAST4, MCF2L2, NRDC, CLEC11A, HK1,
DIRAS2, ZZEF1, SNRPF, TNFRSF18, NPR1, H3-3A, RUNX1, OTUD4, ABCA1, CDK5RAP2, CNOT11, ARG1, CEP55, RPS21, PLA2G4A, CENPV, CYBA, LOX, DYNLRB1, ZC3H18, UQCRFS1, PHF20, ADNP, CFL1, FOSL2,
TENM2, CALCOCO2, TNS2, ETV3, RUNX2, MYC, CLSTN1, SDHA, MIB1, TPH1, TUFM, LCN12, LRP1B, ZBTB40, GSK3B, TNR, SYNE1, WDFY3, NOMO2, CTR9, PHF6, DNAH8, TAF2, LGALS7B, DENND6B,
UBC, NPC1L1, PML, ACACA, MYO18A, BPTF, PALD1, HOXB5, RIMS2, C4A, MUC3A, PDHA2, MAP7D1, DYNC1LI1, AGPAT1, UBTF, SMARCA5, RPL26L1, FZR1, TRAP1, CPSF2, TUBB3, ZNF354B, JUN, WIPF1,
SMC6, TEX2, MAP3K1, SETX, FLNA, TMPRSS11A, TXN, ST6GALNAC6, BICRA, NCOR2, SHANK2, KALRN, IL1B, PITX2, CDC26, KANK2, RRP1B, MTRF1, YAF2, DDX24, UBA52, HNRNPC, NRF1, ABCA9, CFAP91,
HIRA, SH3RF1, TUBB6, ZNF541, RRM1, DIP2B, ALPK3, AGK, TRPM1, CYP2U1, HSPB1, AHNAK, FASTKD1, SUCLG1, LGALS1, KIAA0319, SLC25A10, OBSCN, CSF1, DHX58, PPA2, MATN4, CNTN5, TRAK1, LBX2,
TRRAP, SMYD4, PRRC2A, MAP3K5, MAX, NAV3, PPP2R3B, EPC1, ABRA, ITGAL, MIDEAS, HOXA10, RBFOX2, FN1, OPHN1, TDG, GTF3C4, SHE, ATM, CSMD2, UBA1, SACS, RAG1, FERMT3, GEMIN5,
FAF2, SBNO2, CALD1, RBM10, SMTN, NUP98, FRMPD4, TMEM131L, PRG4, QPCTL, TUBA4A, H2AZ1, MRPL14, PSMD2, TPP1, CROCC, MUC5AC, H2BC14, ERBIN, RPS27L, DDX47, RFX7, H2AC4, RPP30, KARS1,
MED12L, LUZP1, RBM39, MRTFA, AJAP1, PPIP5K2, MYO1D, XYLT1, ANLN, FZD10, USP48, ATP5F1C, PGD, ZNF740, SPATA31H1, RPS16
